Organism: Caenorhabditis elegans
Source: Alliance of Genome Resources disease annotations
Evidence codes: IEA electronic annotation

Associated genes (57):
- poml-4 (Arylesterase): marker via orthology, IEA based on PON1 (Hsa), PON3 (Hsa)
- cyp-44A1 (putative cytochrome P450 CYP44): implicated via orthology, IEA based on CYP24A1 (Hsa)
- gst-23 (Glutathione S-transferase): implicated via orthology, IEA based on GSTM1 (Hsa)
- acr-16 (Acetylcholine receptor subunit alpha-type acr-16): marker via orthology, IEA based on CHRNA7 (Hsa)
- smf-3 (NRAMP-like transporter smf-3): implicated via orthology, IEA based on SLC11A1 (Hsa)
- pgp-6 (P-GlycoProtein related): implicated via orthology, IEA based on ABCB1 (Hsa)
- gst-10 (Glutathione S-transferase P 10;glutathione transferase): implicated via orthology, IEA based on GSTM1 (Hsa)
- aqp-1 (Aquaporin): marker via orthology, IEA based on AQP7 (Hsa)
- smf-1 (NRAMP-like transporter smf-1): implicated via orthology, IEA based on SLC11A1 (Hsa)
- smf-2 (NRAMP-like transporter smf-2): implicated via orthology, IEA based on SLC11A1 (Hsa)
- pgp-9 (P-GlycoProtein related): implicated via orthology, IEA based on ABCB1 (Hsa)
- pgp-14 (P-glycoprotein 14): implicated via orthology, IEA based on ABCB1 (Hsa)
- hsp-110 (Heat shock protein 110): marker via orthology, IEA based on HSPA4 (Hsa)
- bli-3 (Dual oxidase 1): marker via orthology, IEA based on DUOX2 (Hsa)
- poml-3 (SMP-30/Gluconolactonase/LRE-like region domain-containing protein): marker via orthology, IEA based on PON1 (Hsa), PON3 (Hsa)
- zmp-5 (Peptidase metallopeptidase domain-containing protein): implicated via orthology, IEA based on Mmp1 (Rno)
- acr-15 (Acetylcholine receptor subunit alpha-type acr-15): marker via orthology, IEA based on CHRNA7 (Hsa)
- aqp-8 (Aquaporin-9): marker via orthology, IEA based on AQP7 (Hsa)
- acr-19 (AcetylCholine Receptor): marker via orthology, IEA based on CHRNA7 (Hsa)
- acr-14 (AcetylCholine Receptor): marker via orthology, IEA based on CHRNA7 (Hsa)
- aqp-2 (Aquaporin-9): marker via orthology, IEA based on AQP7 (Hsa)
- dhrr-1 (G_PROTEIN_RECEP_F2_4 domain-containing protein): marker via orthology, IEA based on VIPR1 (Hsa)
- pgp-7 (P-GlycoProtein related): implicated via orthology, IEA based on ABCB1 (Hsa)
- acr-9 (AcetylCholine Receptor): marker via orthology, IEA based on CHRNA7 (Hsa)
- cle-1 (Collagen alpha-1(XVIII) chain;Endostatin domain-containing protein;Fibronectin type-III domain-containing protein): marker via orthology, IEA based on Col18a1 (Rno)
- pgp-2 (ABC-type xenobiotic transporter): implicated via orthology, IEA based on ABCB1 (Hsa)
- gpx-3 (Glutathione peroxidase 3): marker via orthology, IEA based on GPX2 (Hsa); IEA based on GPX1 (Hsa)
- acr-7 (Acetylcholine receptor subunit alpha-type acr-7): marker via orthology, IEA based on CHRNA7 (Hsa)
- poml-2 (Arylesterase): marker via orthology, IEA based on PON1 (Hsa), PON3 (Hsa)
- pgp-5 (P-GlycoProtein related): implicated via orthology, IEA based on ABCB1 (Hsa)
- acr-25 (AcetylCholine Receptor): marker via orthology, IEA based on CHRNA7 (Hsa)
- mec-6 (Mechanosensory abnormality protein 6): marker via orthology, IEA based on PON1 (Hsa), PON3 (Hsa)
- ver-4 (Tyrosine-protein kinase receptor ver-4): marker via orthology, IEA based on KDR (Hsa)
- acr-10 (AcetylCholine Receptor): marker via orthology, IEA based on CHRNA7 (Hsa)
- cki-2 (Cyclin-dependent kinase inhibitor domain-containing protein): marker via orthology, IEA based on CDKN1A (Hsa)
- rho-1 (Ras-like GTP-binding protein rhoA): implicated via orthology, IEA based on RHO1 (Sce)
- aqp-7 (Aquaporin-9): marker via orthology, IEA based on AQP7 (Hsa)
- ver-3 (Tyrosine-protein kinase receptor ver-3): marker via orthology, IEA based on KDR (Hsa)
- poml-1 (PON (paraoxonase) and MEC-6 Like): marker via orthology, IEA based on PON3 (Hsa)
- acr-11 (AcetylCholine Receptor): marker via orthology, IEA based on CHRNA7 (Hsa)
- let-756 (Protein let-756): marker via orthology, IEA based on FGF7 (Hsa)
- daf-2 (Insulin-like receptor subunit beta;Protein kinase domain-containing protein;receptor protein-tyrosine kinase): marker via orthology, IEA based on IGF1R (Hsa)
- pgp-12 (P-GlycoProtein related): implicated via orthology, IEA based on ABCB1 (Hsa)
- duox-2 (NAD(P)H oxidase (H2O2-forming)): marker via orthology, IEA based on DUOX2 (Hsa)
- vab-1 (Ephrin receptor 1): implicated via orthology, IEA based on Ephb2 (Rno)
- zmp-6 (Peptidase metallopeptidase domain-containing protein): implicated via orthology, IEA based on Mmp1 (Rno)
- pgp-3 (Multidrug resistance protein pgp-3): implicated via orthology, IEA based on ABCB1 (Hsa)
- aqp-3 (Aquaporin-3): marker via orthology, IEA based on AQP7 (Hsa)
- eat-2 (Neuronal acetylcholine receptor subunit eat-2): marker via orthology, IEA based on CHRNA7 (Hsa)
- ver-1 (Protein ver-1): marker via orthology, IEA based on KDR (Hsa)
- pgp-8 (P-GlycoProtein related): implicated via orthology, IEA based on ABCB1 (Hsa)
- mtrr-1 (Methionine synthase reductase): implicated via orthology, IEA based on MTRR (Hsa)
- pgp-1 (Multidrug resistance protein pgp-1): implicated via orthology, IEA based on ABCB1 (Hsa)
- sta-1 (Signal transducer and activator of transcription 1): implicated via orthology, IEA based on STAT3 (Hsa)
- pgp-4 (P-GlycoProtein related): implicated via orthology, IEA based on ABCB1 (Hsa)
- F25D1.3 (Interleukin-17): marker via orthology, IEA based on Il17f (Rno)
- W01C8.5 (DM13 domain-containing protein): marker via orthology, IEA based on THBD (Hsa)

Disease: ulcerative colitis
A colitis that is predominantly confined to the mucosa located in colon and includes characteristic ulcers, or open sores.
Identifier: DOID:8577
Synonyms: colitis gravis; Idiopathic Proctocolitis; inflammatory bowel disease, ulcerative colitis type
Parent terms: is a autoimmune disease of gastrointestinal tract; is a colitis; is a primary immunodeficiency disease
